transcription initiation at RNA polymerase III promoter (GO:0006384)
Homo sapiens, miEAA, GO Annotations indirect mature

microRNAs (247):
hsa-let-7a-5p, hsa-let-7b-5p, hsa-let-7c-5p, hsa-let-7e-5p, hsa-miR-106a-5p, hsa-miR-106b-5p, hsa-miR-1206, hsa-miR-1207-5p, hsa-miR-1247-3p, hsa-miR-1249-5p, hsa-miR-1257, hsa-miR-1260b, hsa-miR-1273h-5p, hsa-miR-1281, hsa-miR-1285-3p, hsa-miR-1293, hsa-miR-1296-5p, hsa-miR-1298-3p, hsa-miR-1301-3p, hsa-miR-1306-5p, hsa-miR-1321, hsa-miR-149-3p, hsa-miR-150-5p, hsa-miR-16-5p, hsa-miR-17-5p,
hsa-miR-1827, hsa-miR-186-3p, hsa-miR-1910-3p, hsa-miR-1911-3p, hsa-miR-1915-3p, hsa-miR-1915-5p, hsa-miR-196a-3p, hsa-miR-1976, hsa-miR-203b-3p, hsa-miR-204-3p, hsa-miR-20a-5p, hsa-miR-20b-5p, hsa-miR-2276-3p, hsa-miR-24-3p, hsa-miR-2467-3p, hsa-miR-296-3p, hsa-miR-302a-3p, hsa-miR-302b-3p, hsa-miR-302c-3p, hsa-miR-302d-3p, hsa-miR-302e, hsa-miR-30b-3p, hsa-miR-30c-1-3p, hsa-miR-30c-2-3p, hsa-miR-30d-5p,
hsa-miR-3122, hsa-miR-3123, hsa-miR-3145-5p, hsa-miR-3148, hsa-miR-3152-3p, hsa-miR-3154, hsa-miR-3157-3p, hsa-miR-3187-3p, hsa-miR-3187-5p, hsa-miR-3190-3p, hsa-miR-3192-5p, hsa-miR-324-5p, hsa-miR-328-5p, hsa-miR-331-3p, hsa-miR-338-5p, hsa-miR-34a-5p, hsa-miR-3609, hsa-miR-3612, hsa-miR-3650, hsa-miR-3652, hsa-miR-3663-5p, hsa-miR-3688-5p, hsa-miR-3689a-3p, hsa-miR-3689b-3p, hsa-miR-3689c,
hsa-miR-3690, hsa-miR-372-3p, hsa-miR-373-3p, hsa-miR-377-5p, hsa-miR-3913-5p, hsa-miR-3925-5p, hsa-miR-3929, hsa-miR-3937, hsa-miR-3974, hsa-miR-423-3p, hsa-miR-423-5p, hsa-miR-4254, hsa-miR-4257, hsa-miR-4279, hsa-miR-4284, hsa-miR-4290, hsa-miR-4312, hsa-miR-4314, hsa-miR-4430, hsa-miR-4432, hsa-miR-4433a-3p, hsa-miR-4433b-3p, hsa-miR-4435, hsa-miR-4454, hsa-miR-4468,
hsa-miR-4478, hsa-miR-4483, hsa-miR-4485-5p, hsa-miR-4491, hsa-miR-4505, hsa-miR-450a-1-3p, hsa-miR-4510, hsa-miR-4514, hsa-miR-451b, hsa-miR-4524a-3p, hsa-miR-4537, hsa-miR-455-3p, hsa-miR-4635, hsa-miR-4645-5p, hsa-miR-4646-5p, hsa-miR-4657, hsa-miR-4662a-5p, hsa-miR-4668-3p, hsa-miR-4668-5p, hsa-miR-4673, hsa-miR-4676-5p, hsa-miR-4688, hsa-miR-4692, hsa-miR-4696, hsa-miR-4701-5p,
hsa-miR-4714-3p, hsa-miR-4722-3p, hsa-miR-4722-5p, hsa-miR-4728-5p, hsa-miR-4731-5p, hsa-miR-4736, hsa-miR-4739, hsa-miR-4755-3p, hsa-miR-4756-3p, hsa-miR-4756-5p, hsa-miR-4763-3p, hsa-miR-4763-5p, hsa-miR-4779, hsa-miR-484, hsa-miR-485-5p, hsa-miR-486-3p, hsa-miR-498-5p, hsa-miR-508-5p, hsa-miR-5089-5p, hsa-miR-512-3p, hsa-miR-5189-5p, hsa-miR-519d-3p, hsa-miR-520a-3p, hsa-miR-520b-3p, hsa-miR-520c-3p,
hsa-miR-520d-3p, hsa-miR-520e-3p, hsa-miR-526b-3p, hsa-miR-541-3p, hsa-miR-548ah-5p, hsa-miR-548ao-5p, hsa-miR-548av-5p, hsa-miR-548ax, hsa-miR-548k, hsa-miR-548n, hsa-miR-548s, hsa-miR-5571-5p, hsa-miR-5589-5p, hsa-miR-5687, hsa-miR-575, hsa-miR-5787, hsa-miR-588, hsa-miR-598-3p, hsa-miR-6077, hsa-miR-6079, hsa-miR-6086, hsa-miR-610, hsa-miR-612, hsa-miR-6124, hsa-miR-6127,
hsa-miR-6128, hsa-miR-6129, hsa-miR-6130, hsa-miR-6131, hsa-miR-6133, hsa-miR-6134, hsa-miR-615-3p, hsa-miR-619-5p, hsa-miR-627-3p, hsa-miR-628-5p, hsa-miR-644a, hsa-miR-6499-3p, hsa-miR-650, hsa-miR-6501-3p, hsa-miR-6506-5p, hsa-miR-6511a-5p, hsa-miR-6512-3p, hsa-miR-6513-5p, hsa-miR-6516-5p, hsa-miR-654-5p, hsa-miR-661, hsa-miR-665, hsa-miR-6720-5p, hsa-miR-6721-5p, hsa-miR-6727-3p,
hsa-miR-6743-5p, hsa-miR-6747-3p, hsa-miR-6764-5p, hsa-miR-6770-5p, hsa-miR-6774-5p, hsa-miR-6779-5p, hsa-miR-6780a-5p, hsa-miR-6785-5p, hsa-miR-6788-5p, hsa-miR-6797-5p, hsa-miR-6799-5p, hsa-miR-6808-5p, hsa-miR-6809-5p, hsa-miR-6833-5p, hsa-miR-6842-3p, hsa-miR-6849-3p, hsa-miR-6858-3p, hsa-miR-6860, hsa-miR-6866-5p, hsa-miR-6883-5p, hsa-miR-6884-5p, hsa-miR-6893-5p, hsa-miR-7-5p, hsa-miR-7106-5p, hsa-miR-7150,
hsa-miR-7158-3p, hsa-miR-7160-5p, hsa-miR-7162-3p, hsa-miR-760, hsa-miR-766-3p, hsa-miR-7854-3p, hsa-miR-8054, hsa-miR-8057, hsa-miR-874-3p, hsa-miR-877-3p, hsa-miR-877-5p, hsa-miR-887-5p, hsa-miR-891a-3p, hsa-miR-92a-3p, hsa-miR-93-3p, hsa-miR-93-5p, hsa-miR-935, hsa-miR-939-3p, hsa-miR-940, hsa-miR-941, hsa-miR-95-5p, hsa-miR-9500
